Relations of Homo sapiens SP3 in MSigDB transcription factor motif sets, through Pathway Commons

SP3 controls expression of ACADSB; ADAM11; ADAMTS3; ADAMTS7; ADAMTSL4; ADGRB2; AGBL5; AGER; AGO3; AHNAK; ALDOC; AMER1; ANKRD17; APH1A; ARHGAP45; ARHGAP6; ASB7; ASCL1; ASIC3; ATOSB; ATP5MC1; BARHL1; BCL3; BCL6B; BCL7A.
SP3 controls expression of BDNF; BMP2; BMP7; BRSK1; CACNA1G; CADM2; CALM3; CASKIN2; CD248; CDAN1; CDC73; CDH3; CDK16; CDK6; CDX1; CFAP161; CHCHD7; CHD2; CHST11; CIMAP1A; CKMT1A; CKMT1B; CLSTN3; CNTFR; CNTN2.
SP3 controls expression of CPEB3; CREB3L1; CRY1; CSRP3; CTDSP1; DET1; DNAJB5; DNAJC7; DNMT3A; DUSP14; EED; EFNB3; EIF1; EIF4G1; EML3; EMX2; ENHO; EP300; EPHB1; EVA1C; FAF1; FBRS; FEV; FLT1; FOXN3.
SP3 controls expression of FOXP1; FOXP4; FRMD4A; FTHL17; FUNDC1; FUT8; FXR2; FZD2; GADD45G; GGNBP2; GHDC; GLRA1; GRIN2B; GRM7; GSK3B; H1-0; HDAC3; HHEX; HNRNPL; HOXB6; HOXB8; HOXC4; HSD3B7; IKZF5; IRF2BPL.
SP3 controls expression of IRS1; ITGB8; ITPKA; JADE2; JOSD2; JUNB; JUP; KCMF1; KCNIP2; KCNJ11; KDELR1; KIF9; KLF14; KLF16; KLHL18; KTN1; LAMA1; LAMP2; LDHB; LHX2; LIN28A; LINS1; LMO4; LSM14A; MAGED2.
SP3 controls expression of MAML1; MANEAL; MAP1A; MAPK10; MAPRE3; MARCHF5; MARCKSL1; MEMO1; MIB1; MIP; MIR17HG; MORF4L2; MPL; MTF2; NECTIN1; NEO1; NFATC4; NKIRAS2; NLGN2; NLK; NOL4; NPR2; NR1D1; NR2E1; OTX2.
SP3 controls expression of PABPC1; PABPC3; PATZ1; PBX2; PCIF1; PFKFB3; PHF6; PHOX2A; PIM1; PLAG1; PLAGL2; PLEKHM1; PLTP; PODN; POFUT1; POGLUT1; POLR2A; PPARD; PPP2R5D; PPP2R5E; PRDM10; PRDM8; PRKAG1; PRKCG; PRKCH.
SP3 controls expression of PRRT3; PURA; RAB11B; RAB34; RAB5IF; RASGRP2; RBBP7; RBM24; RBP5; RELL2; REV3L; RHOG; RNF112; RNF40; ROM1; RTF1; RTN4; RUNX1; SAMD8; SCN5A; SCUBE3; SEC24C; SEZ6L2; SH3BP5L; SIAE.
SP3 controls expression of SLC12A5; SLC4A2; SLC6A14; SMTN; SPA17; SPAG7; ST8SIA4; STAG2; STAT3; STN1; TAC3; TBCC; TCEAL9; TFE3; THAP11; TMEM125; TMEM255A; TMEM256; TMEM8B; TMOD4; TNNI2; TOB1; TPBG; TRERF1; TSEN54.
SP3 controls expression of TSSK1B; TTPAL; UBE2O; UBE2R2; USP2; VWCE; WNT10A; XPR1; XRN2; YWHAE; ZBTB4; ZBTB9; ZDHHC14; ZFHX3; ZFX; ZFY; ZNF341; ZNF436; ZNF703.
SP3 has its expression controlled by CEBPA; E2F1; E2F4; EBF2; ELK1; ETS2; GATA1; GATA2; GTF3A; LMO2; MAF; MAZ; MECOM; MEF2A; PBX1; RB1; SMAD1; SP1; TFAP2A; TFDP1; TFDP2.